Bardet-Biedl syndrome 5
Danio rerio, Alliance of Genome Resources disease annotations

A Bardet-Biedl syndrome that has material basis in homozygous mutation in the BBS5 gene on chromosome 2q31.

Identifier: DOID:0110127
Synonyms: BBS5; BBS5-related condition
Parent terms: is a Bardet-Biedl syndrome
Evidence codes: IEA electronic annotation

Associated genes (1):
- bbs5 (Bardet-Biedl syndrome 5): implicated via orthology, IEA based on BBS5 (Hsa), Bbs5 (Mmu)
